Precocious puberty in females
Homo sapiens, Human Phenotype Ontology gene annotations

The onset of puberty before the age of 8 years in girls.

Identifier: HP:0010465
Parent terms: is a Precocious puberty

Genes with this phenotype in their diseases (5):
- GRIA1 (glutamate ionotropic receptor AMPA type subunit 1): intellectual developmental disorder, autosomal recessive 76 (OMIM:619931, 1/1)
- TP63 (tumor protein p63): premature ovarian failure 21 (OMIM:620311, 1/4)
- CYP17A1 (cytochrome P450 family 17 subfamily A member 1): Congenital adrenal hyperplasia due to 17-alpha-hydroxylase deficiency (ORPHA:90793, occasional)
- CYP19A1 (cytochrome P450 family 19 subfamily A member 1): Aromatase excess syndrome (ORPHA:178345, occasional)
- ALMS1 (ALMS1 centrosome and basal body associated protein): Alström syndrome (ORPHA:64, very rare)
